Organism: Rattus norvegicus
Source: Gene Ontology annotations
Aspect: molecular function
Evidence codes: IBA biological aspect of ancestor; IEA electronic annotation; ISO sequence orthology; NAS non-traceable author statement

Genes annotated directly (1):
- Dpagt1: enables, NAS PMID:9451016; IEA; IBA; ISO

GO term: UDP-N-acetylglucosamine-dolichyl-phosphate N-acetylglucosaminephosphotransferase activity
Catalysis of the reaction: UDP-N-acetyl-D-glucosamine + dolichyl phosphate = UMP + N-acetyl-D-glucosaminyl-diphosphodolichol.
Identifier: GO:0003975
Synonyms: UDP-N-acetylglucosamine-dolichyl-phosphate N-acetylglucosamine-1-phosphate transferase activity
Parent terms: is a phosphotransferase activity, for other substituted phosphate groups
